GO term: negative regulation of exit from mitosis
Species: Canis lupus familiaris
Database: Gene Ontology annotations
Description: Any process involved in the inhibition of progression from anaphase/telophase (high mitotic CDK activity) to G1 (low mitotic CDK activity).
Identifier: GO:0001100
Synonyms: down regulation of exit from mitosis; down-regulation of exit from mitosis; downregulation of exit from mitosis
Parent terms: is a regulation of exit from mitosis; is a negative regulation of mitotic cell cycle phase transition
Regulates: negatively regulates exit from mitosis
Aspect: biological process
Evidence codes: IEA electronic annotation

Genes annotated directly (1):
- RGCC (regulator of cell cycle): involved in, IEA
